abnormal brown adipose tissue physiology
Mus musculus (genes given as human orthologs), Harmonizome dataset MPO Gene-Phenotype Associations

any functional anomaly in the thermogenic form of adipose tissue that is composed of brown adipocytes (Mammalian Phenotype Ontology, MP_0011698)

Link: http://www.informatics.jax.org/searches/Phat.cgi?id=MP:0011698
Set type: phenotype
Association: gene-phenotype associations from phenotyping studies of knockout mice
Measurement: association by various assays depending on phenotype

Genes (9):
- ACOT11 (acyl-CoA thioesterase 11)
- CCDC7 (coiled-coil domain containing 7)
- FABP3 (fatty acid binding protein 3)
- KDM3A (lysine demethylase 3A)
- LIPE (lipase E, hormone sensitive type)
- LPIN1 (lipin 1)
- OMA1 (OMA1 zinc metallopeptidase)
- PLIN1 (perilipin 1)
- PRKG1 (protein kinase cGMP-dependent 1)
